autonomic nervous system development
Macaca mulatta, Gene Ontology annotations

The process whose specific outcome is the progression of the autonomic nervous system over time, from its formation to the mature structure. The autonomic nervous system is composed of neurons that are not under conscious control, and is comprised of two antagonistic components, the sympathetic and parasympathetic nervous systems. The autonomic nervous system regulates key functions including the activity of the cardiac (heart) muscle, smooth muscles (e.g. of the gut), and glands.

Identifier: GO:0048483
Parent terms: is a system development; is a animal gross anatomical part developmental process; part of nervous system development
Child terms with annotated genes: enteric nervous system development (10); sympathetic nervous system development (12); parasympathetic nervous system development (8); neural crest cell migration involved in autonomic nervous system development (5)
Aspect: biological process
Evidence codes: IEA electronic annotation

Genes annotated directly (1):
- PHOX2B (paired like homeobox 2B): involved in, IEA

Further genes annotated to more specific terms (25):
- PHOX2A (paired like homeobox 2A)
- SEMA3A (semaphorin 3A)
- SEMA3F (semaphorin 3F)
- PHACTR4 (phosphatase and actin regulator 4)
- PLXNA4 (plexin A4)
- EDNRB (endothelin receptor type B)
- FZD3 (frizzled class receptor 3)
- SLC6A4 (solute carrier family 6 member 4)
- TFAP2B (transcription factor AP-2 beta)
- GFAP (glial fibrillary acidic protein)
- INSM1 (INSM transcriptional repressor 1)
- CTNNB1 (catenin beta 1)
- PLXNA3 (plexin A3)
- SOX4 (SRY-box transcription factor 4)
- NRP2 (neuropilin 2)
- KIF26A (kinesin family member 26A)
- SOX10 (SRY-box transcription factor 10)
- SOX11 (SRY-box transcription factor 11)
- FN1 (fibronectin 1)
- EGR2 (early growth response 2)
- ACKR3 (atypical chemokine receptor 3)
- ASCL1 (achaete-scute family bHLH transcription factor 1)
- NTRK1 (neurotrophic receptor tyrosine kinase 1)
- EDNRA (endothelin receptor type A)
- SOX8 (SRY-box transcription factor 8)
